Organism: Homo sapiens
Source: Orphanet rare diseases and associated genes

Associated genes (1):
- TTN (titin): disease-causing germline mutation(s), PMID:20301498

Disease: Tibial muscular dystrophy
Tibial muscular dystrophy (TMD) is a distal myopathy characterized by weakness of the muscles of the anterior compartment of lower limbs, appearing in the fourth to seventh decade of life.
Identifier: ORPHA:609
Parent terms: is a Autosomal dominant distal myopathy; is a Qualitative or quantitative defects of titin
